# CDK6 (cyclin dependent kinase 6)

Organism: Homo sapiens
Source: KEA3, HIPPIE library
Content: binding partners from HIPPIE

Interacting proteins (162):
ABI1, ABI2, ADAMTS13, AKT1, AMY2A, ANKRD12, AR, ARAF, ARNT, ATF6B, ATXN1, BCL11A, BECN1, CASC3, CBLC, CBY1, CCNA2, CCNB1, CCND1, CCND2, CCND3, CCNE1, CCNT1, CCNT2, CD44,
CDC37, CDC6, CDK2, CDK4, CDK5R1, CDK6, CDK7, CDKL3, CDKN1A, CDKN1B, CDKN1C, CDKN2B, CDKN2C, CDKN2D, CLASRP, CNOT7, CTNNB1, DAB1, DDIT3, DEDD2, DMBT1, EBF4, EGLN2, EIF2AK1, EIF4ENIF1,
ELAVL1, ELK1, ELOA2, EPHA2, ERBB2, EZH2, FBXO7, FGFR4, FKBP5, FOXM1, FOXO3, FZR1, GLIS1, GLIS2, GRM1, H1-1, HEXIM1, HGF, HIF1A, HSF1, HSP90AA1, HSP90AB1, ISL1, KAT2A, KDELR2,
KEAP1, KIF26B, KLF10, LARP7, LATS2, LPIN1, MAP2K3, MAP2K5, MAP3K5, MAPK14, MCF2L2, MCM10, MCM2, MEF2D, MET, MLLT3, MSL3, MYC, MZF1, N4BP1, NF2, NFATC3, NIPBL, NTRK1, NUMA1,
PAK4, PCNA, PDGFRA, PIGR, PML, POGZ, PPARGC1A, PPHLN1, PPM1B, PPP2CA, PRX, PSMA3, RAF1, RASSF1, RB1, RBL1, RBL2, RBM23, RBPMS, RCHY1, RUNX1, SENP3, SIRT1, SLBP, SNIP1,
SORBS1, SOX10, SOX5, SRSF1, SRSF11, SRSF12, SRSF2, SRSF7, SSBP2, STK11, SYNPO2, TEAD2, TERT, TFDP1, TGFBR1, TJP2, TNFRSF1A, TP53, TPX2, TRA2A, TRA2B, TRAK1, TRIM25, TSC1, UBE2W,
UCHL1, UHRF2, USP17L2, VGLL4, WDR33, ZEB1, ZMYM3, ZNF101, ZNF174, ZNF335, ZNF823, ZSCAN1
